Organism: Mus musculus
Source: RegNetwork

Targets (29):
Azin2 Cabyr Celsr2 Cnot12 Dmpk Dnajb5 Ece2 Eri3 Gsc Huwe1 Lcn2 Lrch4 Lrfn2 Map3k9 Nfe2 Nfic Porcn Ptpru Rundc3a Sez6 Sh3kbp1 Shank3 Shfl Ssbp3 Stard10
Trim3 Vps37d Wnk4 Zfhx2

Regulator: mmu-miR-92a-2-5p
